Gene set: MP_INCREASED_SPLENOCYTE_PROLIFERATION
Species: Mus musculus
Database: MSigDB 2026.2.Mm, Mammalian Phenotype Ontology
Description: increase in the expansion rate of a splenocyte cell population by cell division
Exact source: MP:0009336

Members (14):
Ccne1, Cd28, Cdkn2a, Eef1e1, Flg, Ifng, Ifngr1, Oprm1, Pomc, Ptpn6, Rnf128, Timd4, Tnfrsf9, Trp53
